Organism: Xenopus laevis
Source: Alliance of Genome Resources disease annotations
Evidence codes: IEA electronic annotation

Associated genes (2):
- tp63.S (tumor protein p63 S homeolog): implicated via orthology, IEA based on TP63 (Hsa)
- tp63.L (tumor protein p63 L homeolog): implicated via orthology, IEA based on TP63 (Hsa)

Disease: ADULT syndrome
A syndrome that is characterized by light pigmentation with excessive freckling, sparse hair involving the scalp and axilla, lacrimal duct stenosis or atresia, onychodysplasia, hypodontia or early loss of permanent teeth, athelia or hypoplastic nipples, and breast hypoplasia, has material basis in heterozygous mutation in the TP63 gene on chromosome 3q28.
Identifier: DOID:0050601
Synonyms: acro-dermato-ungual-lacrimal-tooth syndrome; pigment anomaly ectrodactyly hypodontia; propping Zerres syndrome
Parent terms: is a tooth agenesis; is a autosomal dominant disease; is a pigmentation disease; is a lacrimal duct obstruction; is a ectodermal dysplasia; is a Malformed Nails; is a Congenital Limb Deformities
